Disease: Cardiac Fibrosis
Species: Mus musculus
Database: Rat Genome Database disease ontology annotations
Description: A pathological condition where fibrous connective tissue invades the heart, usually as a consequence of inflammation or other injury.
Identifier: DOID:9003139
Synonyms: heart fibrosis
Parent terms: is a heart disease; is a Fibrosis
Child terms with annotated genes: HEPATORENOCARDIAC DEGENERATIVE FIBROSIS (1)
Evidence codes: IDA direct assay; IEP expression pattern; IMP mutant phenotype; ISO sequence orthology

Genes annotated directly (62):
- Nono (non-POU-domain-containing, octamer binding protein): IMP PMID:31634484
- Tlr2 (toll-like receptor 2): treatment, ISO PMID:30877771
- Nfe2l2 (nuclear factor, erythroid derived 2, like 2): treatment, ISO PMID:23528973
- Ghsr (growth hormone secretagogue receptor): ISO PMID:16626506
- Acacb (acetyl-Coenzyme A carboxylase beta): ISO PMID:30644033
- Arnt (aryl hydrocarbon receptor nuclear translocator): treatment, ISO PMID:23528973
- Slit2 (slit guidance ligand 2): IEP PMID:33236535
- Nfkbia (nuclear factor of kappa light polypeptide gene enhancer in B cells inhibitor, alpha): treatment, ISO PMID:20231522
- Plekha7 (pleckstrin homology domain containing A7): ISO PMID:25136115 | ameliorates, ISO PMID:25136115
- Tgfb1 (transforming growth factor, beta 1): IMP PMID:22134166; ISO PMID:27108788; ISO PMID:27318893 | ameliorates, IMP PMID:33236535
- Col1a1 (collagen, type I, alpha 1): ISO PMID:21769867; ISO PMID:27318893 | treatment, ISO PMID:19019833
- Hira (histone cell cycle regulator): disease progression, IMP PMID:26935106
- Prkd1 (protein kinase D1): treatment, IMP PMID:25889640
- Ace2 (angiotensin converting enzyme 2): treatment, ISO PMID:21148624
- Azgp1 (alpha-2-glycoprotein 1, zinc): exacerbates, IMP PMID:25788525
- Mir222 (microRNA 222): IDA PMID:27614440 | severity, ISO PMID:29255073
- Gja1 (gap junction protein, alpha 1): ISO PMID:23906405
- Map3k7 (mitogen-activated protein kinase kinase kinase 7): IEP PMID:29143862 | treatment, ISO PMID:32543140
- Cyp1b1 (cytochrome P450, family 1, subfamily b, polypeptide 1): treatment, ISO PMID:23528973
- Mir223 (microRNA 223): treatment, ISO PMID:29689569
- Gpx3 (glutathione peroxidase 3): treatment, ISO PMID:23528973
- Csf3 (colony stimulating factor 3 (granulocyte)): ISO PMID:18676396
- Fads1 (fatty acid desaturase 1): treatment, ISO PMID:22796714
- Mybpc3 (myosin binding protein C, cardiac): ISO from ClinVar PMID:16199547
- Ltbp2 (latent transforming growth factor beta binding protein 2): IEP PMID:29950403
- Serpine2 (serine (or cysteine) peptidase inhibitor, clade E, member 2): treatment, IMP PMID:27876880
- Fn1 (fibronectin 1): ISO PMID:23383330
- Robo1 (roundabout guidance receptor 1): ameliorates, IMP PMID:33236535
- Ahr (aryl-hydrocarbon receptor): treatment, ISO PMID:23528973
- Gstm2 (glutathione S-transferase, mu 2): treatment, ISO PMID:23528973
- Mmp9 (matrix metallopeptidase 9): IEP PMID:23144938; ISO PMID:23905389
- H19 (H19, imprinted maternally expressed transcript): ISO PMID:27318893
- Mmp7 (matrix metallopeptidase 7): ISO PMID:12875773
- Ager (advanced glycosylation end product-specific receptor): ISO PMID:21802905 | treatment, ISO PMID:24630381
- Cyp1a1 (cytochrome P450, family 1, subfamily a, polypeptide 1): treatment, ISO PMID:23528973
- Gsr (glutathione reductase): treatment, ISO PMID:23528973
- Prkaa2 (protein kinase, AMP-activated, alpha 2 catalytic subunit): ISO PMID:30644033
- Klf15 (Kruppel-like transcription factor 15): ISO PMID:25633973
- Dmd (dystrophin, muscular dystrophy): ISO PMID:25310701
- Edn1 (endothelin 1): treatment, ISO PMID:11430925
- Col3a1 (collagen, type III, alpha 1): ISO PMID:27318893
- Mlycd (malonyl-CoA decarboxylase): ISO PMID:30644033
- Fbn1 (fibrillin 1): ISO PMID:15849235
- Dusp5 (dual specificity phosphatase 5): ISO PMID:27318893
- Gstm3 (glutathione S-transferase, mu 3): treatment, ISO PMID:23528973
- Ghrl (ghrelin): disease progression, ISO PMID:16626506 | treatment, ISO PMID:16626506
- Hrc (histidine rich calcium binding protein): severity, IMP PMID:22952658
- Dsg2 (desmoglein 2): disease progression, IMP PMID:21455723
- Mir30e (microRNA 30e): treatment, ISO PMID:28777253
- Cd247 (CD247 antigen): ameliorates, ISO PMID:36548630
- Ugcg (UDP-glucose ceramide glucosyltransferase): treatment, ISO PMID:23528973
- Mir433 (microRNA 433): IEP PMID:27698941 | treatment, IMP PMID:27698941
- Mfn2 (mitofusin 2): ISO PMID:26692091
- Mir221 (microRNA 221): severity, ISO PMID:29255073
- Fads2 (fatty acid desaturase 2): treatment, ISO PMID:22796714; ISO PMID:24284026
- Cpt1a (carnitine palmitoyltransferase 1a, liver): ISO PMID:30644033
- Nod1 (nucleotide-binding oligomerization domain containing 1): IDA PMID:23028889
- Slc22a5 (solute carrier family 22 (organic cation transporter), member 5): treatment, ISO PMID:22796714
- Serpine1 (serine (or cysteine) peptidase inhibitor, clade E, member 1): ISO PMID:11961044 | treatment, ISO PMID:15604340
- Pak1 (p21 (RAC1) activated kinase 1): IMP PMID:22082674
- F3 (coagulation factor III, tissue factor): ISO PMID:12426405
- Kcnn4 (potassium intermediate/small conductance calcium-activated channel, subfamily N, member 4): ameliorates, IMP PMID:28455747; ISO PMID:30563389

Further genes annotated to more specific terms (1):
- Tulp3 (TUB like protein 3)
